# Favorable prognostic genes in Ovary Serous Cystadenocarcinoma (TCGA)

Organism: Homo sapiens
Source: Human Protein Atlas

Genes (95):
- AADAC (arylacetamide deacetylase): (potential, p 1.59e-5)
- ACKR4 (atypical chemokine receptor 4): (potential, p 1.50e-4)
- ACOT13 (acyl-CoA thioesterase 13): (potential, p 1.30e-4)
- ACYP2 (acylphosphatase 2): (potential, p 7.97e-5)
- ALG8 (ALG8 alpha-1,3-glucosyltransferase): (potential, p 8.31e-4)
- AP1S2 (adaptor related protein complex 1 subunit sigma 2): (potential, p 1.59e-4)
- BCL2L14 (BCL2 like 14): (potential, p 3.22e-4)
- BGLAP (bone gamma-carboxyglutamate protein): (potential, p 1.82e-4)
- C1orf35 (chromosome 1 open reading frame 35): (potential, p 4.95e-4)
- CALR (calreticulin): (potential, p 6.30e-4)
- CCDC160 (coiled-coil domain containing 160): (potential, p 1.77e-5)
- CD38 (CD38 molecule): (potential, p 3.86e-5)
- CLUL1 (clusterin like 1): (potential, p 5.39e-4)
- COA4 (cytochrome c oxidase assembly factor 4 homolog): (potential, p 2.05e-4)
- CSPG5 (chondroitin sulfate proteoglycan 5): (potential, p 3.58e-5)
- CXCL10 (C-X-C motif chemokine ligand 10): (potential, p 7.63e-4)
- CXCL11 (C-X-C motif chemokine ligand 11): (potential, p 2.54e-6)
- CXCL13 (C-X-C motif chemokine ligand 13): (potential, p 7.21e-4)
- DCTN3 (dynactin subunit 3): (potential, p 1.68e-4)
- DEMA1 (DPM1 ER membrane anchor 1): (potential, p 1.98e-4)
- DNAJC19 (DnaJ heat shock protein family (Hsp40) member C19): (potential, p 1.19e-5)
- DPM3 (dolichyl-phosphate mannosyltransferase subunit 3, regulatory): (potential, p 7.41e-6)
- ECI2 (enoyl-CoA delta isomerase 2): (potential, p 5.07e-4)
- EFCAB13 (EF-hand calcium binding domain 13): (potential, p 6.56e-4)
- EIF3G (eukaryotic translation initiation factor 3 subunit G): (potential, p 6.53e-4)
- EIF4E3 (eukaryotic translation initiation factor 4E family member 3): (potential, p 3.83e-5)
- ENSG00000274944: (potential, p 2.32e-4)
- EXOSC4 (exosome component 4): (potential, p 8.93e-4)
- FMC1 (formation of mitochondrial complex V assembly factor 1): (potential, p 5.39e-5)
- GADD45G (growth arrest and DNA damage inducible gamma): (potential, p 8.47e-4)
- GALNT6 (polypeptide N-acetylgalactosaminyltransferase 6): (potential, p 4.66e-4)
- GON7 (GON7 subunit of KEOPS complex): (potential, p 1.57e-4)
- GPHRB (golgi pH regulator B): (potential, p 2.88e-4)
- GPR27 (G protein-coupled receptor 27): (potential, p 3.71e-5)
- H3C4 (H3 clustered histone 4): (potential, p 1.27e-4)
- H4C9 (H4 clustered histone 9): (potential, p 1.11e-4)
- HMGB3 (high mobility group box 3): (potential, p 8.98e-4)
- HSPA14 (heat shock protein family A (Hsp70) member 14): (potential, p 3.85e-5)
- HSPE1 (heat shock protein family E (Hsp10) member 1): (potential, p 5.73e-4)
- ISG20 (interferon stimulated exonuclease gene 20): (potential, p 1.16e-4)
- LAMTOR5 (late endosomal/lysosomal adaptor, MAPK and MTOR activator 5): (potential, p 4.79e-4)
- LPAR3 (lysophosphatidic acid receptor 3): (potential, p 4.89e-4)
- LRRC28 (leucine rich repeat containing 28): (potential, p 4.44e-4)
- LYRM2 (LYR motif containing 2): (potential, p 9.55e-4)
- MAGOHB (mago homolog B, exon junction complex subunit): (potential, p 1.65e-5)
- MAP3K13 (mitogen-activated protein kinase kinase kinase 13): (potential, p 7.09e-4)
- MBOAT1 (membrane bound glycerophospholipid O-acyltransferase 1): (potential, p 9.15e-7)
- MEA1 (male-enhanced antigen 1): (potential, p 4.20e-4)
- MED19 (mediator complex subunit 19): (potential, p 8.98e-4)
- MPHOSPH6 (M-phase phosphoprotein 6): (potential, p 5.55e-4)
- MRPL14 (mitochondrial ribosomal protein L14): (potential, p 4.27e-4)
- MRPL2 (mitochondrial ribosomal protein L2): (potential, p 8.19e-4)
- MRPS11 (mitochondrial ribosomal protein S11): (potential, p 2.37e-4)
- MRPS33 (mitochondrial ribosomal protein S33): (potential, p 2.64e-6)
- MRS2 (magnesium transporter MRS2): (potential, p 5.35e-5)
- NARS2 (asparaginyl-tRNA synthetase 2, mitochondrial): (potential, p 1.03e-4)
- NDUFB4 (NADH:ubiquinone oxidoreductase subunit B4): (potential, p 9.06e-4)
- NDUFC2 (NADH:ubiquinone oxidoreductase subunit C2): (potential, p 2.67e-4)
- NDUFS5 (NADH:ubiquinone oxidoreductase subunit S5): (potential, p 6.34e-4)
- NOL7 (nucleolar protein 7): (potential, p 1.22e-5)
- OAZ3 (ornithine decarboxylase antizyme 3): (potential, p 8.55e-6)
- PFDN6 (prefoldin subunit 6): (potential, p 2.20e-4)
- PGP (phosphoglycolate phosphatase): (potential, p 9.99e-4)
- PIN1 (peptidylprolyl cis/trans isomerase, NIMA-interacting 1): (potential, p 9.12e-4)
- PLA2G2D (phospholipase A2 group IID): (potential, p 5.72e-4)
- PLGRKT (plasminogen receptor with a C-terminal lysine): (potential, p 9.40e-4)
- PRDX5 (peroxiredoxin 5): (potential, p 1.75e-5)
- PRIM2 (DNA primase subunit 2): (potential, p 6.95e-4)
- PRSS16 (serine protease 16): (potential, p 3.24e-4)
- PSMB5 (proteasome 20S subunit beta 5): (potential, p 1.02e-4)
- PTPN2 (protein tyrosine phosphatase non-receptor type 2): (potential, p 1.15e-4)
- RNASEH2A (ribonuclease H2 subunit A): (potential, p 2.17e-4)
- RWDD2A (RWD domain containing 2A): (potential, p 8.83e-4)
- SAYSD1 (SAYSVFN motif domain containing 1): (potential, p 8.05e-4)
- SCNM1 (sodium channel modifier 1): (potential, p 3.63e-4)
- SDR39U1 (short chain dehydrogenase/reductase family 39U member 1): (potential, p 9.65e-4)
- SELENOH (selenoprotein H): (potential, p 2.79e-5)
- SETD4 (SET domain containing 4): (potential, p 9.62e-4)
- SIRT5 (sirtuin 5): (potential, p 4.81e-4)
- SLAMF7 (SLAM family member 7): (potential, p 8.21e-4)
- SNRPD1 (small nuclear ribonucleoprotein D1 polypeptide): (potential, p 2.36e-4)
- SOX6 (SRY-box transcription factor 6): (potential, p 6.51e-5)
- TBC1D7 (TBC1 domain family member 7): (potential, p 7.87e-5)
- TDP2 (tyrosyl-DNA phosphodiesterase 2): (potential, p 3.00e-4)
- TIMM8B (translocase of inner mitochondrial membrane 8 homolog B): (potential, p 9.55e-4)
- TMEM14B (transmembrane protein 14B): (potential, p 1.28e-5)
- TMEM53 (transmembrane protein 53): (potential, p 6.65e-4)
- TPMT (thiopurine S-methyltransferase): (potential, p 1.17e-4)
- UBB (ubiquitin B): (potential, p 2.22e-4)
- VPS29 (VPS29 retromer complex component): (potential, p 3.94e-4)
- WDR83OS (WD repeat domain 83 opposite strand): (potential, p 1.79e-5)
- ZNF317 (zinc finger protein 317): (potential, p 6.75e-4)
- ZNF391 (zinc finger protein 391): (potential, p 3.33e-4)
- ZNF429 (zinc finger protein 429): (potential, p 8.40e-5)
- ZSCAN16 (zinc finger and SCAN domain containing 16): (potential, p 2.12e-4)
